Compounds and their targets, Probes & Drugs
Organism: Homo sapiens

PD215547: BTK (cellular pActivity 7.57); CRBN (cellular pActivity 7.57)
PD215777: BTK (cellular pActivity 7.62)
PD173258: BTK (cellular pActivity 7.77)
MT-802: BTK (cellular pActivity 7.84); CRBN (cellular pActivity 7.7)
MT-809: BTK (cellular pActivity 7.94)
PD141015: BTK (cellular pActivity 7.96)
PD215785: BTK (cellular pActivity 8.0)
PD215550: BTK (cellular pActivity 8.01); CRBN (cellular pActivity 8.01)
PD140881: BTK (cellular pActivity 8.02)
PD215781: BTK (cellular pActivity 8.03)
P13I: BTK (cellular pActivity 8.04); CRBN (cellular pActivity 7.52)
PD215779: BTK (cellular pActivity 8.06)
SJF608: BTK (cellular pActivity 8.08)
PTD4: BTK (cellular pActivity 8.08)
PD215551: BTK (cellular pActivity 8.09); CRBN (cellular pActivity 8.09)
SJF620: BTK (cellular pActivity 8.1)
PD215783: BTK (cellular pActivity 8.13)
PD173262: BTK (cellular pActivity 8.14)
PD215787: BTK (cellular pActivity 8.15)
PTD6: BTK (cellular pActivity 8.22)
PD141013: BTK (cellular pActivity 8.23)
NC-1: BTK (cellular pActivity 8.23)
DD-03-007: BTK (cellular pActivity 8.25)
PTD5: BTK (cellular pActivity 8.27)
PTD2: BTK (cellular pActivity 8.28)
PD215548: BTK (cellular pActivity 8.37); CRBN (cellular pActivity 8.37)
IR-1: BTK (cellular pActivity 8.38)
DD-04-118: BTK (cellular pActivity 8.39)
PTD12: BTK (cellular pActivity 8.39)
PTD8: BTK (cellular pActivity 8.48)
PD173254: BTK (cellular pActivity 8.54)
PTD7: BTK (cellular pActivity 8.58)
PTD11: BTK (cellular pActivity 8.64)
PTD14: BTK (cellular pActivity 8.64)
PD141011: BTK (cellular pActivity 8.81)
PTD9: BTK (cellular pActivity 9.02)
PTD16: BTK (cellular pActivity 9.07)
PD137214: BTK (covalent)
PD137223: BTK (covalent)
PD137226: BTK (covalent)
